# Tuft cell, Caecum

Organism: Mus musculus
Source: CellMarker 2.0
Tissue: Caecum
Condition: normal

Marker genes (1):
- Dclk-1: experiment (PMID 35365634)

Cell Ontology: CL:0002204
Papers: Defining the early stages of intestinal colonisation by whipworms. Nature communications 2022 (PMID 35365634)
